# negative regulation of striated muscle tissue development

Organism: Homo sapiens
Source: Harmonizome dataset GO Biological Process Annotations
Set type: biological process
Association: gene-biological process associations from curated gene annotations
Measurement: association by literature curation

Any process that stops, prevents, or reduces the frequency, rate or extent of striated muscle development. (Gene Ontology, GO_0045843)

Genes (34):
BDNF, BMP2, BMP4, CAV3, DKK1, FGF3, FGF8, GJA1, GSK3A, HDAC2, LEF1, LRP6, LUC7L, MSTN, MYOCD, NOG, NRAS, PI16, PRICKLE1, RBP4, S100B, SAV1, SIRT2, SIX4, SOX15,
TBX5, TGFB1, TGFBR2, TP73, TSC22D3, TWIST1, USP19, USP2, YBX3

Link: http://amigo.geneontology.org/amigo/term/GO:0045843
